establishment of mitotic spindle localization (GO:0040001)
Drosophila melanogaster, FlyEnrichr library GO Biological Process 2018

Set type: genes annotated to a Gene Ontology biological process

Genes (29):
ana2, aPKC, Arl2, asp, baz, CG7794, CG9286, chb, cno, ctp, cv-c, Dhc64C, dlg1, dsh, Eb1, htt, insc, jar, l(2)gl, Lis-1, Mink, msps, mud, nudE, pins,
Ran, ric8a, Slik, wake
